Organism: Homo sapiens
Source: Probes & Drugs

Targets (135):
- AAK1 (AP2 associated kinase 1): biochemical pActivity 6.4
- ABL1 (ABL proto-oncogene 1, non-receptor tyrosine kinase): biochemical pActivity 5.46
- ALK (ALK receptor tyrosine kinase): biochemical pActivity 5.82
- ANKK1 (ankyrin repeat and kinase domain containing 1): biochemical pActivity 6.41
- AURKC (aurora kinase C): biochemical pActivity 5.06
- BMP2K (BMP2 inducible kinase): biochemical pActivity 5.96
- BMPR1B (bone morphogenetic protein receptor type 1B): biochemical pActivity 5.75
- BMPR2 (bone morphogenetic protein receptor type 2): biochemical pActivity 6.03
- BRAF (B-Raf proto-oncogene, serine/threonine kinase): biochemical pActivity 5.52
- CAMK1 (calcium/calmodulin dependent protein kinase I): biochemical pActivity 6.33
- CAMK1D (calcium/calmodulin dependent protein kinase ID): biochemical pActivity 6.92
- CAMK1G (calcium/calmodulin dependent protein kinase IG): biochemical pActivity 5.66
- CAMK2A (calcium/calmodulin dependent protein kinase II alpha): biochemical pActivity 7.34
- CAMK2B (calcium/calmodulin dependent protein kinase II beta): biochemical pActivity 6.51
- CAMK2D (calcium/calmodulin dependent protein kinase II delta): biochemical pActivity 6.78
- CAMK2G (calcium/calmodulin dependent protein kinase II gamma): biochemical pActivity 6.8
- CAMK4 (calcium/calmodulin dependent protein kinase IV): biochemical pActivity 6.71
- CASK (calcium/calmodulin dependent serine protein kinase): biochemical pActivity 5.82
- CDK7 (cyclin dependent kinase 7): biochemical pActivity 5.48
- CIT (citron rho-interacting serine/threonine kinase): biochemical pActivity 4.8
- CLK1 (CDC like kinase 1): biochemical pActivity 5.49
- CLK2 (CDC like kinase 2): biochemical pActivity 6.34
- CLK4 (CDC like kinase 4): biochemical pActivity 5.77
- CSNK1A1 (casein kinase 1 alpha 1): biochemical pActivity 5.75
- CSNK1G1 (casein kinase 1 gamma 1): biochemical pActivity 6.07
- CSNK2A1 (casein kinase 2 alpha 1): biochemical pActivity 5.38
- CSNK2A2 (casein kinase 2 alpha 2): biochemical pActivity 5.45
- DAPK1 (death associated protein kinase 1): biochemical pActivity 7.14
- DAPK2 (death associated protein kinase 2): biochemical pActivity 7.01
- DAPK3 (death associated protein kinase 3): biochemical pActivity 7.05
- DCLK1 (doublecortin like kinase 1): biochemical pActivity 7.17
- DCLK2 (doublecortin like kinase 2): biochemical pActivity 6.12
- DCLK3 (doublecortin like kinase 3): biochemical pActivity 6.58
- DMPK (DM1 protein kinase): biochemical pActivity 5.46
- DYRK1A (dual specificity tyrosine phosphorylation regulated kinase 1A): biochemical pActivity 5.79
- DYRK2 (dual specificity tyrosine phosphorylation regulated kinase 2): biochemical pActivity 5.43
- EPHA3 (EPH receptor A3): biochemical pActivity 5.21
- EPHB6 (EPH receptor B6): biochemical pActivity 5.51
- ERN1 (endoplasmic reticulum to nucleus signaling 1): biochemical pActivity 5.6
- GAK (cyclin G associated kinase): biochemical pActivity 6.92
- GRK1 (G protein-coupled receptor kinase 1): biochemical pActivity 6.14
- GRK4 (G protein-coupled receptor kinase 4): biochemical pActivity 5.21
- GRK7 (G protein-coupled receptor kinase 7): biochemical pActivity 6.27
- HDAC6 (histone deacetylase 6): biochemical pActivity 7.82
- HIPK1 (homeodomain interacting protein kinase 1): biochemical pActivity 5.92
- HIPK2 (homeodomain interacting protein kinase 2): biochemical pActivity 6.0
- HIPK3 (homeodomain interacting protein kinase 3): biochemical pActivity 5.92
- IKBKB (inhibitor of nuclear factor kappa B kinase subunit beta): biochemical pActivity 5.64
- IKBKE (inhibitor of nuclear factor kappa B kinase subunit epsilon): biochemical pActivity 5.92
- IRAK1 (interleukin 1 receptor associated kinase 1): biochemical pActivity 6.54
- JAK1 (Janus kinase 1): inhibitor; biochemical pActivity 8.48; cellular pActivity 8.05; drug target
- JAK2 (Janus kinase 2): inhibitor; biochemical pActivity 8.55; cellular pActivity 8.16
- JAK3 (Janus kinase 3): inhibitor; covalent; biochemical pActivity 7.4; cellular pActivity 7.29; drug target
- KIT (KIT proto-oncogene, receptor tyrosine kinase): biochemical pActivity 5.18
- LRRK2 (leucine rich repeat kinase 2): biochemical pActivity 6.8
- LTK (leukocyte receptor tyrosine kinase): biochemical pActivity 6.36
- MAP2K1 (mitogen-activated protein kinase kinase 1): biochemical pActivity 5.72
- MAP2K2 (mitogen-activated protein kinase kinase 2): biochemical pActivity 5.4
- MAP2K3 (mitogen-activated protein kinase kinase 3): biochemical pActivity 6.33
- MAP2K4 (mitogen-activated protein kinase kinase 4): biochemical pActivity 5.75
- MAP3K1 (mitogen-activated protein kinase kinase kinase 1): biochemical pActivity 5.38
- MAP3K11 (mitogen-activated protein kinase kinase kinase 11): biochemical pActivity 5.72
- MAP3K15 (mitogen-activated protein kinase kinase kinase 15): biochemical pActivity 5.96
- MAP3K19 (mitogen-activated protein kinase kinase kinase 19): biochemical pActivity 6.57
- MAP3K2 (mitogen-activated protein kinase kinase kinase 2): biochemical pActivity 7.39
- MAP3K3 (mitogen-activated protein kinase kinase kinase 3): biochemical pActivity 6.82
- MAP3K7 (mitogen-activated protein kinase kinase kinase 7): biochemical pActivity 6.14
- MAP4K2 (mitogen-activated protein kinase kinase kinase kinase 2): biochemical pActivity 5.7
- MAPK8 (mitogen-activated protein kinase 8): biochemical pActivity 5.32
- MAPKAPK5 (MAPK activated protein kinase 5): biochemical pActivity 5.51
- MARK2 (microtubule affinity regulating kinase 2): biochemical pActivity 5.57
- MARK3 (microtubule affinity regulating kinase 3): biochemical pActivity 4.83
- MAST1 (microtubule associated serine/threonine kinase 1): biochemical pActivity 6.28
- MELK (maternal embryonic leucine zipper kinase): biochemical pActivity 5.66
- MKNK2 (MAPK interacting serine/threonine kinase 2): biochemical pActivity 6.7
- MYLK (myosin light chain kinase): biochemical pActivity 6.44
- NEK3 (NIMA related kinase 3): biochemical pActivity 5.24
- NEK7 (NIMA related kinase 7): biochemical pActivity 5.31
- NR1H2 (nuclear receptor subfamily 1 group H member 2): biochemical pActivity 4.35
- NTRK1 (neurotrophic receptor tyrosine kinase 1): biochemical pActivity 5.82
- NTRK2 (neurotrophic receptor tyrosine kinase 2): biochemical pActivity 6.44
- NTRK3 (neurotrophic receptor tyrosine kinase 3): biochemical pActivity 6.48
- NUAK2 (NUAK family kinase 2): biochemical pActivity 6.5
- OXSR1 (oxidative stress responsive kinase 1): biochemical pActivity 5.57
- PAK4 (p21 (RAC1) activated kinase 4): biochemical pActivity 5.8
- PAK5 (p21 (RAC1) activated kinase 5): biochemical pActivity 5.89
- PAK6 (p21 (RAC1) activated kinase 6): biochemical pActivity 5.54
- PHKG1 (phosphorylase kinase catalytic subunit gamma 1): biochemical pActivity 5.24
- PHKG2 (phosphorylase kinase catalytic subunit gamma 2): biochemical pActivity 5.68
- PI4KB (phosphatidylinositol 4-kinase beta): biochemical pActivity 5.47
- PKN1 (protein kinase N1): biochemical pActivity 5.52
- PKNB: biochemical pActivity 5.38
- PLAUR (plasminogen activator, urokinase receptor): inhibitor
- PLK1 (polo like kinase 1): biochemical pActivity 6.41
- PLK2 (polo like kinase 2): biochemical pActivity 5.82
- PLK3 (polo like kinase 3): biochemical pActivity 6.15
- PLK4 (polo like kinase 4): biochemical pActivity 6.7
- PRKCA (protein kinase C alpha): biochemical pActivity 4.78
- PRKCE (protein kinase C epsilon): biochemical pActivity 6.28
- PRKG2 (protein kinase cGMP-dependent 2): biochemical pActivity 6.16
- RET (ret proto-oncogene): biochemical pActivity 6.2
- RIOK1 (RIO kinase 1): biochemical pActivity 5.6
- RIOK2 (RIO kinase 2): biochemical pActivity 5.92
- RIOK3 (RIO kinase 3): biochemical pActivity 5.7
- RIPK4 (receptor interacting serine/threonine kinase 4): biochemical pActivity 5.68
- ROCK1 (Rho associated coiled-coil containing protein kinase 1): biochemical pActivity 6.65
- ROCK2 (Rho associated coiled-coil containing protein kinase 2): biochemical pActivity 6.26
- RPS6KA1 (ribosomal protein S6 kinase A1): biochemical pActivity 6.0
- RPS6KA2 (ribosomal protein S6 kinase A2): biochemical pActivity 6.82
- RPS6KA4 (ribosomal protein S6 kinase A4): biochemical pActivity 6.47
- RPS6KA5 (ribosomal protein S6 kinase A5): biochemical pActivity 6.85
- RPS6KA6 (ribosomal protein S6 kinase A6): biochemical pActivity 6.34
- SBK1 (SH3 domain binding kinase 1): biochemical pActivity 5.89
- SBK3 (SH3 domain binding kinase family member 3): biochemical pActivity 5.24
- SIK3 (SIK family kinase 3): biochemical pActivity 5.89
- SRPK1 (SRSF protein kinase 1): biochemical pActivity 5.68
- SRPK3 (SRSF protein kinase 3): biochemical pActivity 5.48
- STK16 (serine/threonine kinase 16): biochemical pActivity 6.31
- STK17A (serine/threonine kinase 17a): biochemical pActivity 5.21
- STK17B (serine/threonine kinase 17b): biochemical pActivity 5.46
- STK25 (serine/threonine kinase 25): biochemical pActivity 5.2
- STK26 (serine/threonine kinase 26): biochemical pActivity 5.51
- STK39 (serine/threonine kinase 39): biochemical pActivity 5.72
- STRADA (STE20 related adaptor alpha): biochemical pActivity 5.43
- TAOK1 (TAO kinase 1): biochemical pActivity 5.45
- TAOK2 (TAO kinase 2): biochemical pActivity 5.7
- TAOK3 (TAO kinase 3): biochemical pActivity 6.23
- TBK1 (TANK binding kinase 1): biochemical pActivity 5.77
- TNK2 (tyrosine kinase non receptor 2): biochemical pActivity 5.69
- TTK (TTK protein kinase): biochemical pActivity 6.32
- TYK2 (tyrosine kinase 2): inhibitor; biochemical pActivity 8.39; cellular pActivity 8.0
- ULK1 (unc-51 like autophagy activating kinase 1): biochemical pActivity 6.52
- ULK2 (unc-51 like autophagy activating kinase 2): biochemical pActivity 6.72
- ULK3 (unc-51 like kinase 3): biochemical pActivity 5.62
- VRK2 (VRK serine/threonine kinase 2): biochemical pActivity 5.4

Compound: RUXOLITINIB
